NRL human tf ARCHS4 coexpression
Homo sapiens, Enrichr library ARCHS4 TFs Coexp

Set type: genes whose expression correlates most with the named gene across public RNA-seq samples
Resource: http://amp.pharm.mssm.edu/archs4

Genes (299):
AANAT, ABCA4, ABCG1, ABCG4, ABHD14A, ABHD8, ADCY1, ADD1, AFF2, AGAP1, AGPAT3, AIPL1, ALMS1, AMIGO1, ANKRD33, ANKRD33B, ANKRD53, ANO2, ARHGEF9, ARL3, ARR3, ATP1A3, ATP1B2, ATP6V0A1, ATP8A2,
BCL2L13, BEST1, BHLHE41, BICDL1, C1QL2, CABP4, CABP5, CACNA1F, CACNA2D4, CACNG5, CADPS, CAMK1D, CAMSAP1, CASZ1, CCDC85C, CDC42EP4, CDH23, CDHR1, CDK5R2, CDR1, CEP120, CHRNA3, CIPC, CIRBP, CKB,
CLCN4, CLEC2L, CLIP3, CLSTN1, CLUL1, CNGA1, CNGB1, CNGB3, CNKSR2, COBLL1, CPLX3, CPLX4, CPNE6, CRX, CRY2, DDC, DEFB119, DGKE, DKK3, DNAH17, DNAH2, DOC2B, DRD2, DRD4, DSCAML1,
DUSP8, EGFLAM, ELOVL4, ELSPBP1, ENO2, EPB41L2, ESPN, ESRRB, FAAHP1, FAM169A, FAM222A, FMN1, FRMPD1, FRMPD2, FRZB, FSCN2, FSTL5, GABRR1, GDPD5, GLB1L2, GNAT1, GNAT2, GNAZ, GNB1, GNB3,
GNGT1, GPR137B, GPR179, GPR37, GPX3, GRAMD1B, GRIK1, GRINA, GRK1, GRM6, GUCA1A, GUCA1B, GUCA1C, GUCY2D, GUCY2F, HCN1, HMX1, IMPDH1, IMPG1, IMPG2, IQSEC1, IQSEC3, KCNB1, KCNJ14, KCNV2,
KIAA1614, KLHL8, LAPTM4B, LBHD1, LGALSL, LHFPL4, LHX3, LRFN2, LRIT2, LRTM1, MADD, MAK, MAP4K1, MAPK4, MARCHF9, MBTPS1, MFRP, MGARP, MID2, MINAR1, MPP4, MT-ND5, MTATP6P1, MXRA7, MYCN,
MYO7A, NBAS, NBEA, NCOA1, NEURL1, NEUROD4, NMUR1, NR1D1, NR2E3, NRTN, NXNL1, OSBP2, OTX2, OVOS2P, PACSIN1, PAQR4, PCARE, PCBP3, PCBP4, PCDHAC2, PDC, PDE6A, PDE6B, PDE6C, PDE6G,
PDE6H, PDZD2, PDZPH1P, PITPNM1, PIWIL1, PLCD4, PLCG2, PLCH2, PLEKHB1, PPIP5K1, PPP2R2B, PRCD, PRIMA1, PROM1, PRPH2, PTP4A3, PTPN13, PTPRU, RAB3A, RASGRF2, RASSF2, RAX, RAX2, RCVRN, RD3,
RDH12, RDH8, REEP2, REEP6, RGR, RGS8, RGS9BP, RHO, RIMS2, RIPOR1, RLBP1, RNF150, ROM1, RORB, RP1, RP11-96L14.7, RP1L1, RP4-791K14.2, RP5-1187M17.10, RPE65, RPGRIP1, RRH, RS1, RTBDN, RTN4RL1,
RXRG, SAG, SAMD11, SAMD7, SCAMP5, SCRN1, SEC14L2, SEPTIN4, SERINC4, SERPINF1, SEZ6L2, SFRP5, SGIP1, SIK2, SIX6, SLC16A8, SLC17A7, SLC1A7, SLC22A8, SLC23A2, SLC24A1, SLC38A3, SLC39A12, SLC4A5, SLC6A13,
SLC6A6, SLC6A9, SNAP91, SNCB, SORCS2, SPTBN5, SSX2IP, STAC2, STK35, STX3, STXBP1, SV2B, SYP, SYT1, TAFA3, TF, THSD7B, TJP2, TLCD3B, TMEM108, TMEM138, TMEM215, TMEM221, TMEM237, TPBGL,
TUB, TULP1, TULP4, UBAP1L, UBE2QL1, UNC119, UNC13B, UNC13C, USH2A, USP2, VAMP2, VAT1L, VAX2, VOPP1, VSX2, WBP2, WDTC1, WNK2, YPEL2, ZMYND19, ZNF385A, ZNF385B, ZNF608, ZPBP
